Transcription factor: TGIF2LY (TGFB induced factor homeobox 2 like Y-linked)
Species: Homo sapiens
Database: ChEA3 tissue library, circulatory
Content: genes co-expressed with the factor in samples of this tissue

Co-expressed genes (300):
KRTAP21-2, SNX18P27, CTD-2011G17.1, MAGEA13P, RP11-740C1.2, USP9YP11, RP11-738O11.13, RP11-1217F2.9, KRTAP1-1, LCE1F, OR8A1, RP11-864G5.8, RP11-432M8.13, KPRP, SPRR2D, KRTAP13-2, KRTAP19-1, RNASEH2CP1, OR8B3, KRTAP4-7, SRY, SPRR2F, OR9R1P, LCE2A, AC016717.1,
MS4A12, MORC1, CCK, RP11-351O2.2, KRTAP4-9, SPANXN4, TMEM132D, PNLIPRP3, SOX3, MARK2P15, AC023347.2, CLDN17, SNRPCP15, OR13C2, AK3P2, ISX, NXF2, OR4A16, SPRR2A, VWC2L, CEACAMP8, OR8D1, KNOP1P3, SPANXN1, SPRR2E,
LCE1E, AMY1C, PPP4R3C, PI3, PLPPR5, TENT5D, RP11-116O11.2, CTD-3233P19.7, KRT23, KRTAP4-4, OR4A11P, OR8B8, CYCTP, DNM1P49, HMHB1, IFNA10, KRTAP9-8, OR7D4, REG3G, RP1-281E18.1, RP11-168J5.2, RP11-408E5.4, RP11-51L5.7, RP11-805L22.1, SOCS2P1,
TRIM77BP, ZCCHC13, HTR1A, OR10G1P, RP11-1H8.6, GLYCAM1, RP11-513D4.3, IQCF5, OR5BS1, RP11-1166P10.8, SNX3P1Y, KRTAP6-3, OR5A1, KRTAP20-4, OR2T34, TPRX1P1, OR51S1, OR51G1, AC011513.3, OR51A7, OR52E2, RP11-88L20.1, AC007908.1, OR7G3, RP11-3M1.3,
OR2T29, OR3A5P, SETD6P1, TRAV7, TRAV25, HNRNPMP2, OR13H1, TRBV25OR9-2, IFNA14, OR2T5, KRTAP19-3, CRYGB, OR56A1, SPPL2C, VN1R40P, TAAR5, OR2L3, DEFB118, ZNRF4, PCDH8, GJB1, NOL4, PADI6, OR5D18, KIF2B,
OR1M1, OR4K14, RP1-81D8.5, CXorf66, TEKTL1, MSGN1, OR8K5, OR51A4, RP11-157E21.3, OR4X1, IGLJCOR18, KRTAP6-1, KCNK16, OR4S2, MRM3P1, OR4B1, FAM181A, OR2Y1, OR2T3, KRTAP10-2, KRTAP10-8, SLC6A18, FEZF1, MRGPRG, GRXCR1,
TM4SF5, PRM2, RP11-293B20.2, OR4D6, ACTRT2, RP1-200G19.1, CCT8L2, ZPLD1, TCP11X1, CATSPER4, NEUROG3, KIR2DL1, CST9, OR4S1, IGHV3OR16-15, KRT76, BPIFB2, OR13A1, AC009237.17, AC009238.7, ATOH1, AC104451.2, ANHX, ASIC5, PSG11,
KLK12, FRG2EP, KCTD4, RP11-216M21.9, DIO2, OR51B4, OR10H5, KRT85, POU2AF2, CLDN25, RP11-1J4.1, FAM236A, KRT71, KRT33A, OR14A2, KIR2DL3, RP11-529A4.4, FAM167A, IGHV1OR21-1, MRGPRX1, KRTAP16-1, DKK2, NR1H4, OR10G8, NKAIN1P1,
OR52A1, INS, OR51B5, RETNLB, OLIG3, CRYGC, S100A7P3, TRPC7, OR4K17, OR5J2, HOXD12, CYP2A7P1, OR5V1, LMX1A, OR8B4, SLC6A19, CBY2, CDX4, RP11-583F24.4, OR8G1, OR10D3, DEFB126, GLYATL3, RP11-529P9.1, AC004899.3,
OR5AU1, NPVF, PRAMEF12, RPL6P5, COL6A5, TRIM42, OPALIN, ZNF648, TMPRSS11E, OR6V1, CPXCR1, OR2G3, ELOCP28, LINC02572, OR52E4, TRAV1-1, OR4D10, KRTAP4-8, OR1G1, VN1R4, ATP5F1AP1, RP5-859I17.3, GIMD1, SNCB, PCDHAC1,
CFAP95, OR52L1, FCN2, OR51D1, FAM47A, OR5B3, DEFB119, LGALS16, KIR3DL3, EIF4E1B, CYCSP19, C2orf69P1, LRRC52, TGIF2LX, KRTAP10-4, PGLYRP3, OR7E163P, OR10P1, EHF, ALOX15P2, RFX6, WFDC10A, OR5B2, TECTB, SPANXN2,
PCDHA12, SLC22A12, OR4L1, OR4D9, FGF4, OR5B19P, LRFN2, CTD-3244O18.5, HORMAD2, TFAMP2, OR56A3, RNF17, MS4A18, OR4M1, NEUROG1, RP11-294L11.1, PSG7, LCE2C, OR11G2, RP11-257I8.1, OR51J1, CSAG1, OR2AJ1, GPR31, TGM6
